Gene list: GOBP_MICROGLIAL_CELL_MIGRATION
Species: Mus musculus
Database: MSigDB 2026.2.Mm, GO biological process
Description: microglial cell migration
Exact source: GO:1904124

Members (10):
Csf1 Cx3cl1 Cx3cr1 Enpp1 P2rx4 P2ry12 Prcd Ptger2 Stap1 Trem2
